# protein-containing complex

Organism: Drosophila melanogaster
Source: Gene Ontology annotations
Aspect: cellular component
Further genes annotated only to more specific terms: 3082
Evidence codes: IBA biological aspect of ancestor; IDA direct assay; IEA electronic annotation; IGI genetic interaction; IMP mutant phenotype; IPI physical interaction; ISS sequence or structural similarity

A stable assembly of two or more macromolecules, i.e. proteins, nucleic acids, carbohydrates or lipids, in which at least one component is a protein and the constituent parts function together.

Genes annotated directly (70):
- Abi (Abelson interacting protein): part of, IPI with WASp PMID:21900504
- Ack (Activated Cdc42 kinase): part of, IDA PMID:22615583
- al (aristaless): part of, IPI with C15 PMID:15733670
- Apc2 (Adenomatous polyposis coli 2): part of, IPI with dia PMID:19279137
- ash1 (absent, small, or homeotic discs 1): part of, IPI with nej PMID:11094082
- bru3 (bruno 3): part of, IDA PMID:15181172
- bur (burgundy): part of, IPI with Usp7 PMID:15749019
- C15 (C15): part of, IPI with al PMID:15733670
- CG7889 (uncharacterized protein): part of, IBA
- CheB42a (Chemosensory protein B 42a): part of, IPI with ppk25 PMID:20195381
- ci (cubitus interruptus): part of, IPI with Su(fu) PMID:9601642
- corn (cornetto): part of, IPI with jar PMID:21368190
- Cortactin (cortactin): part of, IPI with mim PMID:20385776
- ctp (cut up): part of, IDA PMID:11914076; IMP PMID:15051340; IMP PMID:15581372; IDA PMID:19759397
- DENR (Density regulated protein): part of, IPI with MCTS1 PMID:25043021; IEA
- dgt2 (dim gamma-tubulin 2): part of, IDA PMID:19289792; IGI with wac PMID:19289792
- dia (diaphanous): part of, IPI with Apc2 PMID:19279137
- Dlc90F (Dynein light chain 90F): part of, IDA PMID:11914076; IDA PMID:15051340; IDA PMID:19759397
- drk (downstream of receptor kinase): part of, IDA PMID:22615583
- dysf (dysfusion): part of, IPI with tgo PMID:17628356
- Ercc1 (Ercc1): part of, IDA PMID:15944364
- fu (fused): part of, IPI with Su(fu) PMID:9601642
- glo (glorund): part of, IPI with Hrb27C PMID:19013444; IPI with hfp PMID:19013444
- gro (groucho): part of, IPI with Myc PMID:17898168
- hdm (hold'em): part of, IPI with mei-9 PMID:18957705; IPI with Ercc1 PMID:18957705
- hfp (half pint): part of, IPI with glo PMID:19013444
- HIP-R (Hsc/Hsp70-interacting protein related): part of, ISS
- HP1c (Heterochromatin Protein 1c): part of, IDA PMID:19352434
- Hpr1 (Hpr1): part of, IPI with thoc5, thoc7 PMID:21828100
- Hrb27C (Heterogeneous nuclear ribonucleoprotein at 27C): part of, IPI with glo PMID:19013444
- Hsp83 (Heat shock protein 83): part of, IBA
- jar (jaguar): part of, IPI with corn PMID:21368190
- Liprin-alpha (Liprin-alpha): part of, IDA PMID:21084592
- Liprin-beta (Liprin-beta): part of, IDA PMID:21084592
- Liprin-gamma (Liprin-gamma): part of, IDA PMID:21084592
- Lrt (Leucine-rich tendon-specific protein): part of, IPI with robo1 PMID:19793885
- MCTS1 (Malignant T cell amplified sequence 1): part of, IPI with DENR PMID:25043021
- mei-9 (meiotic 9): part of, IDA PMID:15944364
- Mfap1 (Microfibril-associated protein 1): part of, IPI with Prp38 PMID:18765666
- mim (missing-in-metastasis): part of, IPI with Cortactin PMID:20385776
- mio (missing oocyte): part of, IPI with Nup44A PMID:21521741
- mod (modulo): part of, IPI with nej PMID:11854460
- mus312 (mutagen-sensitive 312): part of, IDA PMID:15944364
- Myc (Myc): part of, IPI with gro PMID:17898168
- N (Notch): part of, IPI with Su(H) PMID:17535912
- nej (nejire): part of, IPI with ash1 PMID:11094082; IPI with mod PMID:11854460
- Nup44A (Nucleoporin at 44A): part of, IPI with mio PMID:21521741
- orb2 (orb2): part of, IDA PMID:24523662
- papi (papi): part of, IDA PMID:29531043
- piwi (P-element induced wimpy testis): part of, IDA PMID:29531043
- ppk25 (pickpocket 25): part of, IPI with CheB42a PMID:20195381
- Prp38 (pre-mRNA processing factor 38): part of, IPI with Mfap1 PMID:18765666
- Rab3GAP1 (RAB3 GTPase activating protein subunit 1): part of, ISS
- Rich (RIC1 homolog): part of, ISS
- robo1 (roundabout 1): part of, IPI with Lrt PMID:19793885
- row (relative of woc): part of, IDA PMID:19352434
- snf (sans fille): part of, IPI with Sxl PMID:19013444
- Su(fu) (Suppressor of fused): part of, IPI with fu PMID:9601642; IPI with ci PMID:9601642
- Su(H) (Suppressor of Hairless): part of, IPI with N PMID:17535912
- sw (short wing): part of, IMP PMID:11914076; IMP PMID:15051340; IMP PMID:15581372; IMP PMID:19759397
- Sxl (Sex lethal): part of, IPI with snf PMID:19013444
- tgo (tango): part of, IPI with FB:FBgn0290398 PMID:17628356
- thoc5 (thoc5): part of, IPI with thoc7, Hpr1 PMID:21828100
- thoc7 (thoc7): part of, IPI with thoc5, Hpr1 PMID:21828100
- TppII (Tripeptidyl-peptidase II): part of, IDA PMID:16006508
- Trl (Trithorax-like): part of, IDA PMID:10347208
- Usp7 (Ubiquitin-specific protease 7): part of, IPI with bur PMID:15749019
- wac (wee Augmin): part of, IDA PMID:19289792; IGI with dgt2 PMID:19289792
- WASp (WASp): part of, IPI with Abi PMID:21900504
- woc (without children): part of, IDA PMID:19352434

Genes annotated directly: part of, IEA (52):
- AIMP3 (aaRS-interacting multifunctional protein 3)
- Bub1 (Bub1 kinase)
- BubR1 (Bub1-related kinase)
- CG11999 (uncharacterized protein)
- CG3909 (uncharacterized protein)
- CoRest (CoRest)
- cpa (capping protein alpha)
- crb (crumbs)
- Cubn (Cubilin)
- cyp33 (cyclophilin-33)
- eEF1beta (eukaryotic translation elongation factor 1 beta)
- His3.3A (Histone H3.3A)
- His3.3B (Histone H3.3B)
- His3:CG31613 (histone H3)
- His3:CG33803 (histone H3)
- His3:CG33806 (histone H3)
- His3:CG33809 (histone H3)
- His3:CG33812 (histone H3)
- His3:CG33815 (histone H3)
- His3:CG33818 (histone H3)
- His3:CG33821 (histone H3)
- His3:CG33824 (histone H3)
- His3:CG33827 (histone H3)
- His3:CG33830 (histone H3)
- His3:CG33833 (histone H3)
- His3:CG33836 (histone H3)
- His3:CG33839 (histone H3)
- His3:CG33842 (histone H3)
- His3:CG33845 (histone H3)
- His3:CG33848 (histone H3)
- His3:CG33851 (histone H3)
- His3:CG33854 (histone H3)
- His3:CG33857 (histone H3)
- His3:CG33860 (histone H3)
- His3:CG33863 (histone H3)
- His3:CG33866 (histone H3)
- Ing5 (Inhibitor of growth family member 5)
- MED20 (Mediator complex subunit 20)
- Mer (Merlin)
- Moe (Moesin)
- Mtr4 (Mtr4 helicase)
- obe (obelus)
- Pcf11 (Pcf11 cleavage and polyadenylation factor subunit)
- PolrMT (RNA polymerase mitochondrial)
- Prps (Phosphoribosyl pyrophosphate synthetase)
- RfC38 (Replication factor C 38kD subunit)
- Sin3A (Sin3A)
- sli (slit)
- Smr (Smrter)
- Spf45 (Spf45)
- Tip60 (Tat interactive protein 60kDa)
- Trf (TBP-related factor)

Identifier: GO:0032991
Synonyms: macromolecular complex; macromolecule complex; protein containing complex
Parent terms: is a cellular_component
Child terms with annotated genes: HIR complex (1); condensin complex (7); origin recognition complex (6); gamma-tubulin complex (14); inner kinetochore (1); outer kinetochore (14); Prp19 complex (13); radial spoke (1); polycystin complex (1); stereocilia ankle link complex (2); collagen trimer (4); DNA replication factor C complex (5); transcription regulator complex (253); proteasome regulatory particle (27); eukaryotic translation initiation factor 2 complex (4); eukaryotic translation initiation factor 3 complex (16); eukaryotic translation elongation factor 1 complex (4); nascent polypeptide-associated complex (9); troponin complex (2); microtubule associated complex (118); Arp2/3 protein complex (8); spectrin (1); cohesin complex (8); F-actin capping protein complex (3); proteasome activator complex (1); proteasome regulatory particle, base subcomplex (13); proteasome regulatory particle, lid subcomplex (12); prefoldin complex (7); myosin complex (25); translation release factor complex (2); proteasome core complex, beta-subunit complex (13); proteasome accessory complex (28); junctional membrane complex (1); intraciliary transport particle (16); intraciliary transport particle A (16); intraciliary transport particle B (11); nucleocytoplasmic transport complex (8); septin complex (5); SCAR complex (5); Ndc80 complex (5); Rad17 RFC-like complex (1); filamentous actin (5); mismatch repair complex (4); piccolo histone acetyltransferase complex (1); protein-carbohydrate complex (3); protein-DNA complex (160); protein-lipid complex (1); DNA recombinase mediator complex (3); CAF-1 complex (3); TSC1-TSC2 complex (3); BBSome (7); Seh1-associated complex (8); MKS complex (6); Kibra-Ex-Mer complex (3); ESCRT complex (21); MCM complex (7); signaling receptor complex (79); RAVE complex (2); apoptosome (2); electron transfer flavoprotein complex (2)
